# cardiofaciocutaneous syndrome 4

Organism: Homo sapiens
Source: Rat Genome Database disease ontology annotations
Evidence codes: IAGP association of genotype and phenotype

A cardiofaciocutaneous syndrome that has material basis in heterozygous mutation in the MAPK2K2 gene on chromosome 19p13.3.

Genes annotated directly (1):
- MAP2K2 (mitogen-activated protein kinase kinase 2): IAGP from ClinVar; IAGP from OMIM; IAGP from ClinVar PMID:16439621; 14 more

Identifier: DOID:0111463
Synonyms: CFC4; MAP2K2-RELATED CONDITION
Parent terms: is a autosomal dominant disease; is a cardiofaciocutaneous syndrome
